Organism: Homo sapiens
Source: Enrichr library huMAP
Set type: proteins that physically interact with the named protein or belong to its complex
Resource: http://proteincomplexes.org/

Genes (9):
FZR1, ANAPC5, ANAPC15, CDC20, CDC16, CFAP97, ANAPC1, CDC27, ANAPC13

Set: CDC26
